# Charcot-Marie-Tooth disease

Organism: Rattus norvegicus
Source: Rat Genome Database disease ontology annotations
Evidence codes: IEP expression pattern; ISO sequence orthology

A neuromuscular disease that is characterized by a slowly progressive degeneration of the muscles of the foot, lower leg, hand and forearm.

Genes annotated directly (79):
- Aars1 (alanyl-tRNA synthetase 1): ISO from ClinVar PMID:17576681
- Arf1 (ARF GTPase 1): ISO from ClinVar PMID:12566280
- Arhgef10 (Rho guanine nucleotide exchange factor 10): ISO from ClinVar PMID:10319589
- Cntnap2 (contactin associated protein 2): ISO from ClinVar PMID:25648254
- Ctdp1 (CTD phosphatase subunit 1): ISO from ClinVar PMID:14517542
- Dctn1 (dynactin subunit 1): ISO from ClinVar PMID:15326253
- Dctn2 (dynactin subunit 2): ISO from ClinVar
- Dhx9 (DExH-box helicase 9): ISO from ClinVar PMID:25741868
- Dnajb2 (DnaJ heat shock protein family (Hsp40) member B2): ISO from ClinVar PMID:22522442
- Dnm2 (dynamin 2): ISO from ClinVar PMID:16227997
- Dnmt1 (DNA methyltransferase 1): ISO from ClinVar PMID:23521649
- Drp2 (dystrophin related protein 2): ISO from ClinVar PMID:25741868
- Dync1h1 (dynein cytoplasmic 1 heavy chain 1): ISO from ClinVar PMID:10862709; ISO from ClinVar PMID:17576681
- Egr2 (early growth response 2): ISO from ClinVar PMID:10371530
- Elp1 (elongator acetyltransferase complex subunit 1): ISO from ClinVar PMID:10090896
- Fgd4 (FYVE, RhoGEF and PH domain containing 4): ISO from ClinVar PMID:22734899
- Fig4 (FIG4 phosphoinositide 5-phosphatase): ISO from ClinVar PMID:16199547; ISO from CTD PMID:17572665
- Gan (gigaxonin): ISO from ClinVar PMID:24627108
- Gars1 (glycyl-tRNA synthetase 1): ISO from ClinVar PMID:10732809
- Gdap1 (ganglioside-induced differentiation-associated-protein 1): ISO from ClinVar PMID:11743580; ISO PMID:12499475; ISO PMID:24480485
- Gjb1 (gap junction protein, beta 1): ISO from ClinVar PMID:10071100; ISO from ClinVar PMID:10093067
- Gnb4 (G protein subunit beta 4): ISO from ClinVar PMID:25741868
- Gstt2 (glutathione S-transferase theta 2): severity, IEP PMID:22189569; ISO PMID:22189569
- Hadhb (hydroxyacyl-CoA dehydrogenase trifunctional multienzyme complex subunit beta): ISO from ClinVar PMID:24314034
- Hars1 (histidyl-tRNA synthetase 1): ISO from ClinVar PMID:25741868
- Hint1 (histidine triad nucleotide binding protein 1): ISO from ClinVar PMID:22961002
- Hoxd10 (homeo box D10): ISO from CTD PMID:15146389
- Hspb1 (heat shock protein family B (small) member 1): ISO from ClinVar PMID:11528513; ISO from ClinVar PMID:15122254
- Hspb8 (heat shock protein family B (small) member 8): ISO from ClinVar PMID:28492532
- Ifrd1 (interferon-related developmental regulator 1): ISO from ClinVar PMID:19409521
- Ighmbp2 (immunoglobulin mu DNA binding protein 2): ISO from ClinVar PMID:11528396
- Inf2 (inverted formin 2): ISO from ClinVar PMID:20023659
- Kars1 (lysyl-tRNA synthetase 1): ISO from ClinVar PMID:20920668
- Kif1b (kinesin family member 1B): ISO from ClinVar PMID:17576681
- Kif5a (kinesin family member 5A): ISO from ClinVar
- Lama2 (laminin subunit alpha 2): ISO from ClinVar PMID:25648254
- Litaf (lipopolysaccharide-induced TNF factor): ISO from ClinVar PMID:15122712
- Lmna (lamin A/C): ISO from ClinVar PMID:10587585
- Lrsam1 (leucine rich repeat and sterile alpha motif containing 1): ISO from ClinVar PMID:16199547; ISO from CTD PMID:20865121
- Mars1 (methionyl-tRNA synthetase 1): ISO from ClinVar PMID:23729695
- Med25 (mediator complex subunit 25): ISO from ClinVar PMID:25741868
- Mfn2 (mitofusin 2): ISO from ClinVar PMID:10508514; ISO from ClinVar PMID:10732809; ISO from ClinVar PMID:12527753
- Mme (membrane metallo-endopeptidase): ISO from CTD PMID:35212467
- Morc2 (MORC family CW-type zinc finger 2): ISO from ClinVar PMID:25741868; ISO from CTD PMID:28581500
- Mpz (myelin protein zero): ISO from CTD; ISO from OMIM; ISO from ClinVar PMID:10071056; 1 more
- mt-Atp6 (ATP synthase 6, mitochondrial): ISO from ClinVar PMID:16217706
- Mtmr2 (myotubularin related protein 2): ISO from ClinVar PMID:10802647
- Myh14 (myosin heavy chain 14): ISO from ClinVar PMID:25741868
- Ndrg1 (N-myc downstream regulated 1): ISO from ClinVar PMID:12872253
- Nefl (neurofilament light chain): ISO from ClinVar PMID:12477167; ISO PMID:14733962
- Nrg1 (neuregulin 1): treatment, ISO PMID:25150498
- Ntrk1 (neurotrophic receptor tyrosine kinase 1): ISO from ClinVar PMID:10330344
- Ntrk2 (neurotrophic receptor tyrosine kinase 2): ISO PMID:20553714
- Pdk3 (pyruvate dehydrogenase kinase 3): ISO from ClinVar PMID:25741868
- Plekhg5 (pleckstrin homology and RhoGEF domain containing G5): ISO from ClinVar PMID:25741868
- Pmp22 (peripheral myelin protein 22): ISO from OMIM; ISO from ClinVar PMID:10078969; ISO from CTD PMID:17275665; 3 more
- Polg (DNA polymerase gamma, catalytic subunit): ISO from ClinVar PMID:21880868
- Prx (periaxin): ISO from ClinVar PMID:10848494; ISO from ClinVar PMID:11133365
- Rab7a (RAB7A, member RAS oncogene family): ISO from ClinVar PMID:15455439
- Reep1 (receptor accessory protein 1): ISO from ClinVar PMID:24604904
- Retreg1 (reticulophagy regulator 1): ISO from ClinVar PMID:19838196
- Sbf1 (SET binding factor 1): ISO from ClinVar PMID:25741868
- Sbf2 (SET binding factor 2): ISO from ClinVar PMID:10932274; ISO from ClinVar PMID:12687498
- Scn11a (sodium voltage-gated channel alpha subunit 11): ISO from ClinVar PMID:16199547
- Sema5a (semaphorin 5A): ISO from ClinVar PMID:25648254
- Septin9 (septin 9): ISO from ClinVar PMID:25025039
- Setx (senataxin): ISO from ClinVar PMID:15732101
- Sh3tc2 (SH3 domain and tetratricopeptide repeats 2): ISO from ClinVar PMID:14574644
- Shank3 (SH3 and multiple ankyrin repeat domains 3): ISO from ClinVar
- Slc12a6 (solute carrier family 12, member 6): ISO from ClinVar PMID:16606917
- Slc25a46 (solute carrier family 25, member 46): ISO from CTD PMID:26168012; ISO from ClinVar PMID:28492532
- Sord (sorbitol dehydrogenase): ISO from CTD PMID:32367058
- Spg11 (SPG11 vesicle trafficking associated, spatacsin): ISO from ClinVar PMID:25741868
- Sptlc1 (serine palmitoyltransferase, long chain base subunit 1): ISO from ClinVar PMID:11242106
- Tnfrsf11b (TNF receptor superfamily member 11B): ISO PMID:21659498
- Trpv4 (transient receptor potential cation channel, subfamily V, member 4): ISO from ClinVar PMID:10463355; ISO from CTD PMID:22187434
- Ttr (transthyretin): ISO from ClinVar PMID:10211412; ISO from ClinVar PMID:10439123; ISO from ClinVar PMID:3479441; 1 more
- Wnk1 (WNK lysine deficient protein kinase 1): ISO from ClinVar PMID:15911806
- Yars1 (tyrosyl-tRNA synthetase 1): ISO from ClinVar PMID:25741868

Further genes annotated to more specific terms (60):
Aifm1 Polr3b Naglu Ddx3x Pbxip1 Atp1a1 Pmp2 Cfap276 Scn10a Scn9a Cntnap1 Jag1 Col5a1 Bicd2 Gbf1 Obsl1 Tmem79 Hk1 Ppp6r2 Usp14 Klhl7 Aspg Col12a1 Evc Arhgap19
Cox6a1 Nefh Bscl2 Dgat2 Slc5a7 Dars2 Dhtkd1 Itpr3 Atp7a Mpv17 Arx Hsp90aa1 Fbn1 Bag3 Pnkp Crebbp Sec61a1 Arid1a Fbxo38 Acox1 Rab25 Plod1 Klhl40 Trim2 Fbln5
Prps1 Tfg Jph1 Atp8a2 Asxl1 Surf1 Cox18 Cadm3 Msto1 Vcp

Identifier: DOID:10595
Synonyms: Charcot Marie disease; Charcot Marie Tooth hereditary neuropathy; Charcot Marie Tooth muscular atrophy; Charcot Marie Tooth syndrome; CMT - Charcot-Marie-Tooth disease; hereditary areflexic dystasia
Parent terms: is a motor peripheral neuropathy; is a neuromuscular disease
Child terms with annotated genes: Charcot-Marie-Tooth disease type 1 (22); Charcot-Marie-Tooth disease type 2 (63); Charcot-Marie-Tooth disease type 3 (5); Charcot-Marie-Tooth disease type 4 (26); Charcot-Marie-Tooth disease type X (6); Charcot-Marie-Tooth disease intermediate type (18); Charcot-Marie-Tooth disease type 6 (2); autosomal dominant distal hereditary motor neuronopathy 1 (1); congenital vertical talus (13)
